# COMMD6 (COMM domain containing 6)

Organism: Homo sapiens
Source: LncTarD

Positively regulated targets (1):
- TEX41 (testis expressed 41): Head and neck squamous cell carcinoma, ceRNA(miR-340), cancer progression(+); PMID 31523056
